PRKACG (protein kinase cAMP-activated catalytic subunit gamma)
Homo sapiens, KEA3, prePPI library

Content: binding partners predicted by PrePPI

Interacting proteins (728):
ABL1, ABL2, ABTB2, ACACA, ACAP1, ACAP2, ACOX1, ACR, ACVR1, ACVR1B, ACVR1C, ACVR2A, ADCY1, ADCY10, ADCY2, ADCY3, ADCY4, ADCY5, ADCY6, ADCY7, ADCY8, ADCY9, ADGRG2, ADIPOR2, ADORA1,
ADRA2B, ADRA2C, ADRB2, AGAP1, AGAP11, AGAP3, AGAP5, AGFG2, AGRP, AKAP1, AKAP14, AKT1, AKT2, AKT3, ALK, AMHR2, ANKEF1, ANKK1, ANKLE1, ANKRD24, ANKRD33B, ANKRD34A, ANKRD34B, ANKRD34C, ANKRD35,
ANKRD37, ANKRD53, ANKRD54, ANKRD65, ANKRD7, ANKRD9, ANKS3, ANKS4B, ANKS6, APC, APC2, APP, AR, ARRB2, ASB1, ASB10, ASB12, ASB14, ASB15, ASB16, ASB18, ASIP, ASPG, ASZ1, ATM,
AURKA, AURKC, BAIAP2, BARD1, BCAR1, BCL2, BCL2L1, BCL2L11, BLK, BMP4, BMP6, BMPR1A, BMPR1B, BMX, BOD1L2, BOLL, BRAF, BRCA1, BRSK1, BRSK2, BTK, BTRC, BUB1, CACNA1G, CALML3,
CAMK1, CAMK1D, CAMK1G, CAMK2A, CAMK2B, CAMK2D, CAMKK1, CAMKK2, CARD10, CARD14, CASK, CASP3, CASP8, CCNA1, CCNA2, CCNB1, CCND1, CCND2, CCND3, CCNE1, CCNG1, CCNO, CCNP, CCNT1, CCNY,
CDC20, CDC27, CDC37, CDC42BPA, CDC42BPB, CDC42BPG, CDK1, CDK11A, CDK11B, CDK13, CDK14, CDK15, CDK17, CDK18, CDK19, CDK2, CDK3, CDK4, CDK5, CDK5R1, CDK5R2, CDK6, CDK7, CDK8, CDK9,
CDKL2, CDKN2A, CDKN2B, CDKN2C, CDKN2D, CELF3, CELF4, CELF6, CELSR2, CETP, CFTR, CHEK1, CHEK2, CHRM1, CHUK, CILK1, CLK1, CLK2, CLK4, CSK, CSNK1A1, CSNK1A1L, CSNK1D, CSNK1E, CSNK1G1,
CSNK1G3, CSNK2A1, CSNK2A2, CSNK2A3, CSNK2B, CTNNB1, CUZD1, DAPK1, DAPK2, DAPK3, DAZ1, DAZ4, DAZAP1, DCAF7, DCLK2, DDR2, DGKI, DGKK, DGKZ, DHH, DMPK, DMRT1, DMRTA1, DMRTA2, DMRTB1,
DMRTC2, DNAJA1, DND1, DUSP9, DYNLL1, DYRK1A, DYRK1B, DYRK2, DYRK3, DYRK4, EDN2, EGFR, EIF2AK2, EIF2AK3, ELAVL1, ELAVL3, ELAVL4, EMX1, ENO1, ENO2, EP300, EPHA10, EPHA5, EPHA8, EPHB2,
EPHB6, ERBB2, ERBB3, ERBB4, ERN1, ERN2, ESPN, ESPNL, ESR1, ESR2, FANCA, FBXW11, FEM1A, FES, FGFR2, FGR, FKBP4, FLT1, FLT4, FNDC3A, FOS, FOXA2, FOXC2, FOXO1, FOXO3,
FRS2, FSHB, FYN, FZR1, GAB1, GATA4, GCG, GCGR, GCK, GHR, GHRL, GHSR, GIT1, GIT2, GLI1, GLI2, GNA11, GNA14, GNAI2, GNAI3, GNAL, GNAO1, GNAQ, GNAS, GNAT1,
GNAT3, GNAZ, GNB1, GNB2, GNB3, GNB4, GNB5, GNG12, GNG13, GNG3, GNG4, GNG5, GNG7, GNG8, GRB10, GRB14, GRB2, GRIN1, GRK1, GRK2, GRK3, GRK4, GRK5, GRK6, GRK7,
GRM1, GSK3A, GSK3B, GUCY2F, GYS2, H1-1, H1-6, HCK, HCN2, HDAC1, HDAC2, HGS, HIPK2, HIPK3, HIPK4, HMGB2, HMGN1, HNF1A, HNF4A, HOXA13, HOXB13, HOXD13, HSP90AA1, HSP90AB1, HSPA1L,
HSPA2, HSPA4, HSPA5, HSPD1, HTR1B, HUNK, IGF1R, IHH, IKBKB, IKBKE, IKBKG, ILK, INHBA, INSR, INSRR, IRAK1, IRAK3, IRS1, IRS2, ITGB3, ITK, JAK2, KALRN, KANK3, KANK4,
KCNH1, KDR, KISS1R, KIT, KRAS, KSR1, KSR2, LATS1, LATS2, LCK, LHB, LHCGR, LHX8, LHX9, LIMK1, LIMK2, LMNA, LMTK1, LRP1, LRRK2, LTA4H, LYN, MADD, MAK, MAMLD1,
MAP2K1, MAP2K2, MAP2K3, MAP2K5, MAP2K6, MAP2K7, MAP3K1, MAP3K10, MAP3K11, MAP3K12, MAP3K13, MAP3K14, MAP3K15, MAP3K19, MAP3K2, MAP3K20, MAP3K21, MAP3K3, MAP3K4, MAP3K5, MAP3K6, MAP3K7, MAP3K9, MAP4K1, MAP4K2,
MAP4K3, MAP4K5, MAPK1, MAPK10, MAPK11, MAPK12, MAPK13, MAPK14, MAPK15, MAPK3, MAPK4, MAPK8, MAPK8IP1, MAPK8IP3, MAPK9, MAPKAPK2, MAPKAPK5, MAPKBP1, MARK1, MARK2, MARK3, MARK4, MAST1, MAST2, MAST3,
MAST4, MATK, MIB2, MKNK1, MKNK2, MOS, MSI1, MTOR, MYLK, MYLK2, MYLK3, MYO3A, MYO3B, NANOS2, NCK2, NEDD4L, NEK1, NEK10, NEK11, NEK2, NEK3, NEK4, NEK5, NEK6, NEK8,
NEK9, NFKBIA, NFKBIB, NFKBID, NKX3-1, NLK, NOBOX, NOTCH1, NOTCH4, NPR1, NR0B1, NR5A1, NR6A1, NRBP1, NRK, NTRK1, NTRK3, NUAK1, NUAK2, NUCLEOLIN, NUP62, NYAP1, OBSCN, OPRD1, OXSR1,
PABPC1, PABPC1L, PABPC1L2A, PABPC3, PABPC4, PABPC5, PAK1, PAK2, PAK3, PAK4, PAK5, PAK6, PARD3, PARP1, PATZ1, PDE3A, PDE3B, PDGFRA, PDGFRB, PDPK1, PDPK2P, PFKFB1, PFKFB2, PHKG1, PHKG2,
PIK3R1, PIK3R3, PIK3R4, PIM1, PKIA, PKLR, PKM, PKMYT1, PKN1, PKN2, PKN3, PLK1, PLK3, PLK5, PNCK, POLR2A, PPARGC1B, PPP1CA, PPP1CB, PPP1R12C, PPP1R16A, PPP1R27, PPP2CA, PPP2R1A, PRKAA1,
PRKAA2, PRKAB1, PRKACA, PRKACB, PRKACG, PRKAG1, PRKAG2, PRKAR1A, PRKAR1B, PRKAR2A, PRKAR2B, PRKCA, PRKCB, PRKCD, PRKCE, PRKCG, PRKCH, PRKCI, PRKCQ, PRKCZ, PRKD1, PRKD2, PRKD3, PRKG1, PRKG2,
PRKX, PRM3, PSKH1, PSKH2, PSMD1, PSMD4, PTK2, PTK2B, PTK6, PTPN1, PTPN11, PTPN2, PTPRA, PTPRE, PTPRF, PTPRN, RAB1A, RAB37, RAB6C, RAD23B, RAF1, RAP1A, RAPGEF3, RARA, RASGRF1,
RBFOX1, RBL1, RBM14, RBM45, RELA, REN, RET, RHOA, RHOC, RHOQ, RIPK3, RND2, ROCK1, ROCK2, ROR2, ROS1, RPL10L, RPS3, RPS6, RPS6KA1, RPS6KA2, RPS6KA3, RPS6KA4, RPS6KA5, RPS6KA6,
RPS6KB1, RPS6KB2, RPS6KL1, RRAS2, RXRA, RYK, RYR2, SBK2, SCYL1, SGK1, SGK2, SGK3, SH2B2, SHC1, SHH, SIK1, SIK2, SIK3, SIRT1, SIX5, SLC25A5, SMAD3, SMAD9, SMARCC1, SMG5,
SOCS1, SOCS3, SOCS7, SOX15, SOX2, SOX3, SOX8, SOX9, SPEG, SPMAP2, SPTBN1, SPTBN4, SQSTM1, SRC, SRMS, SRPK1, SRPK2, SRPK3, STAT1, STAT3, STAT5A, STAT5B, STK11, STK25, STK26,
STK3, STK32A, STK32B, STK32C, STK36, STK38, STK38L, STK39, STK4, STK40, STRADA, STRADB, STX3, SUMO2, SUN5, SYK, TAF1, TAF4, TAOK1, TAOK2, TARS1, TBX3, TCF7L2, TEC, TESK1,
TEX15, TFAP4, TGFBR1, TGFBR2, TH, THRA, TNIK, TNK2, TNNI3K, TNP1, TNP2, TP73, TRAF2, TRAF6, TRH, TRIB1, TRIB3, TRIM46, TRPV5, TSC2, TSSK1B, TSSK2, TSSK3, TSSK4, TSSK6,
TTBK1, TUBA1A, TUBB4B, UBC, UBE3A, UBR2, ULK1, ULK2, ULK3, USH1G, USP7, UTF1, VAPB, VAV2, VAV3, VCP, VRK1, VRK3, WDR33, WDTC1, WNK2, WNT10A, YBX3, YES1, YWHAB,
YWHAE, YWHAQ, YWHAZ
